cell-cell junction organization
Homo sapiens, Harmonizome dataset GO Biological Process Annotations 2023

A process that is carried out at the cellular level which results in the assembly, arrangement of constituent parts, or disassembly of a cell-cell junction. A cell-cell junction is a specialized region of connection between two cells. (Gene Ontology, GO_0045216)

Link: http://amigo.geneontology.org/amigo/term/GO_0045216
Set type: biological process
Association: gene-biological process associations from curated gene annotations
Measurement: association by literature curation

Genes (69):
DCHS1, CDH5, LIMS1, TJP2, PKP4, PKP1, CLDN5, TGFB3, TJP3, LIM2, CDH8, CDH17, F2R, CDH2, DSP, FLCN, DSG2, TJP1, PKP3, F2RL1, MARVELD2, CDH10, CDHR3, CDH22, CDH18,
CDH26, CDH3, DSG1, CLDN1, TGFB1, CDH13, CTNND1, CSK, CDH9, PCDHGB4, CDH6, NLGN2, MYADM, TLN2, CSF1R, KIRREL1, OCLN, CTNND2, PARD6A, NLGN4X, PRTN3, PKHD1, AJM1, TGFB2, GJC1,
TLN1, TRPV4, CXADR, CDH1, ARVCF, CDH4, PKP2, GJA4, SMAD3, LIMS2, PRKCI, CDH12, FSCN1, CD177, CDH15, MARVELD3, CDH7, CDH11, PARD6B
